Transcription factor: AT2G03500 (part 3 of 4)
Species: Arabidopsis thaliana
Database: AGRIS AtRegNet

DAP-seq targets, PMID 27203113, continued:
AT4G10130, AT4G10140, AT4G10160, AT4G10170, AT4G10200, AT4G10201, AT4G10210, AT4G10280, AT4G10370, AT4G10400, AT4G10414, AT4G10430, AT4G10500, AT4G10660, AT4G10680, AT4G10695, AT4G10730, AT4G10750, AT4G10810, AT4G10820, AT4G10950, AT4G11160, AT4G11200, AT4G11270, AT4G11300,
AT4G11310, AT4G11320, AT4G11355, AT4G11380, AT4G11385, AT4G11400, AT4G11405, AT4G11410, AT4G11440, AT4G11540, AT4G11642, AT4G11670, AT4G11700, AT4G11750, AT4G11770, AT4G11800, AT4G11810, AT4G11860, AT4G11930, AT4G11950, AT4G11990, AT4G12060, AT4G12065, AT4G12070, AT4G12090,
AT4G12260, AT4G12423, AT4G12450, AT4G12530, AT4G12650, AT4G12670, AT4G12680, AT4G12760, AT4G12780, AT4G12790, AT4G12810, AT4G12830, AT4G12840, AT4G12917, AT4G12930, AT4G12980, AT4G13000, AT4G13030, AT4G13050, AT4G13070, AT4G13100, AT4G13110, AT4G13120, AT4G13150, AT4G13160,
AT4G13263, AT4G13265, AT4G13370, AT4G13400, AT4G13500, AT4G13505, AT4G13572, AT4G13580, AT4G13590, AT4G13611, AT4G13615, AT4G13760, AT4G13820, AT4G13840, AT4G13918, AT4G13955, AT4G13968, AT4G13970, AT4G14060, AT4G14100, AT4G14103, AT4G14105, AT4G14149, AT4G14165, AT4G14190,
AT4G14200, AT4G14240, AT4G14251, AT4G14260, AT4G14272, AT4G14280, AT4G14300, AT4G14320, AT4G14358, AT4G14368, AT4G14370, AT4G14385, AT4G14480, AT4G14490, AT4G14500, AT4G14730, AT4G14740, AT4G14743, AT4G14805, AT4G14900, AT4G14905, AT4G14970, AT4G15000, AT4G15010, AT4G15053,
AT4G15060, AT4G15080, AT4G15240, AT4G15520, AT4G15590, AT4G15630, AT4G15680, AT4G15690, AT4G15710, AT4G15715, AT4G15720, AT4G15740, AT4G15750, AT4G15765, AT4G15820, AT4G15830, AT4G15953, AT4G15955, AT4G15980, AT4G16040, AT4G16045, AT4G16070, AT4G16140, AT4G16146, AT4G16165,
AT4G16235, AT4G16330, AT4G16355, AT4G16400, AT4G16430, AT4G16530, AT4G16563, AT4G16610, AT4G16630, AT4G16650, AT4G16660, AT4G16670, AT4G16680, AT4G16745, AT4G16790, AT4G16800, AT4G16807, AT4G16810, AT4G16892, AT4G17070, AT4G17080, AT4G17140, AT4G17180, AT4G17360, AT4G17420,
AT4G17430, AT4G17440, AT4G17483, AT4G17540, AT4G17565, AT4G17616, AT4G17690, AT4G17700, AT4G17760, AT4G17790, AT4G17810, AT4G17850, AT4G17950, AT4G17960, AT4G17990, AT4G18060, AT4G18090, AT4G18110, AT4G18250, AT4G18255, AT4G18340, AT4G18372, AT4G18375, AT4G18380, AT4G18395,
AT4G18425, AT4G18440, AT4G18500, AT4G18530, AT4G18570, AT4G18596, AT4G18630, AT4G18670, AT4G18690, AT4G18692, AT4G18815, AT4G18870, AT4G18900, AT4G18905, AT4G18930, AT4G18940, AT4G18950, AT4G18975, AT4G19045, AT4G19070, AT4G19110, AT4G19112, AT4G19160, AT4G19220, AT4G19370,
AT4G19390, AT4G19410, AT4G19430, AT4G19500, AT4G19510, AT4G19520, AT4G19550, AT4G19630, AT4G19633, AT4G19750, AT4G19800, AT4G19880, AT4G19890, AT4G19925, AT4G19970, AT4G19980, AT4G20000, AT4G20006, AT4G20080, AT4G20095, AT4G20150, AT4G20160, AT4G20290, AT4G20310, AT4G20420,
AT4G20450, AT4G20480, AT4G20770, AT4G20790, AT4G20800, AT4G20880, AT4G20920, AT4G20930, AT4G21192, AT4G21216, AT4G21260, AT4G21310, AT4G21323, AT4G21363, AT4G21366, AT4G21500, AT4G21605, AT4G21630, AT4G21650, AT4G21660, AT4G21705, AT4G21770, AT4G21865, AT4G21870, AT4G21880,
AT4G21890, AT4G21895, AT4G21903, AT4G21950, AT4G22000, AT4G22020, AT4G22030, AT4G22120, AT4G22180, AT4G22240, AT4G22265, AT4G22440, AT4G22545, AT4G22560, AT4G22580, AT4G22610, AT4G22730, AT4G22753, AT4G22790, AT4G22800, AT4G22820, AT4G22840, AT4G22860, AT4G22940, AT4G22960,
AT4G22980, AT4G23000, AT4G23364, AT4G23390, AT4G23440, AT4G23460, AT4G23490, AT4G23510, AT4G23580, AT4G23620, AT4G23635, AT4G23840, AT4G23882, AT4G23895, AT4G23950, AT4G23970, AT4G24170, AT4G24200, AT4G24265, AT4G24300, AT4G24330, AT4G24430, AT4G24440, AT4G24630, AT4G24730,
AT4G24760, AT4G24780, AT4G24860, AT4G24950, AT4G24977, AT4G25150, AT4G25160, AT4G25210, AT4G25235, AT4G25320, AT4G25410, AT4G25585, AT4G25610, AT4G25620, AT4G25660, AT4G25680, AT4G25870, AT4G25890, AT4G25920, AT4G25940, AT4G26005, AT4G26095, AT4G26170, AT4G26180, AT4G26230,
AT4G26280, AT4G26340, AT4G26350, AT4G26410, AT4G26480, AT4G26540, AT4G26550, AT4G26582, AT4G26620, AT4G26630, AT4G26650, AT4G26670, AT4G26710, AT4G26820, AT4G26940, AT4G26950, AT4G26980, AT4G26990, AT4G27020, AT4G27090, AT4G27100, AT4G27220, AT4G27250, AT4G27290, AT4G27350,
AT4G27610, AT4G27640, AT4G27660, AT4G27700, AT4G27850, AT4G27852, AT4G27875, AT4G27900, AT4G27980, AT4G28070, AT4G28240, AT4G28260, AT4G28360, AT4G28380, AT4G28405, AT4G28430, AT4G28440, AT4G28450, AT4G28550, AT4G28570, AT4G28815, AT4G28830, AT4G28840, AT4G28890, AT4G28940,
AT4G29090, AT4G29100, AT4G29240, AT4G29250, AT4G29260, AT4G29310, AT4G29360, AT4G29415, AT4G29420, AT4G29440, AT4G29490, AT4G29590, AT4G29680, AT4G29750, AT4G29790, AT4G29890, AT4G29905, AT4G29950, AT4G29970, AT4G29990, AT4G30040, AT4G30060, AT4G30100, AT4G30150, AT4G30170,
AT4G30180, AT4G30230, AT4G30240, AT4G30250, AT4G30260, AT4G30350, AT4G30370, AT4G30400, AT4G30450, AT4G30460, AT4G30490, AT4G30570, AT4G30650, AT4G30690, AT4G30780, AT4G30800, AT4G30825, AT4G30872, AT4G30880, AT4G30940, AT4G30970, AT4G30990, AT4G31010, AT4G31070, AT4G31110,
AT4G31130, AT4G31150, AT4G31240, AT4G31248, AT4G31350, AT4G31355, AT4G31430, AT4G31480, AT4G31490, AT4G31510, AT4G31530, AT4G31570, AT4G31630, AT4G31680, AT4G31810, AT4G31830, AT4G31880, AT4G31980, AT4G32060, AT4G32175, AT4G32230, AT4G32270, AT4G32272, AT4G32290, AT4G32340,
AT4G32342, AT4G32375, AT4G32420, AT4G32470, AT4G32475, AT4G32480, AT4G32510, AT4G32530, AT4G32620, AT4G32640, AT4G32700, AT4G32765, AT4G32790, AT4G32820, AT4G32860, AT4G32870, AT4G32915, AT4G32950, AT4G32990, AT4G33040, AT4G33080, AT4G33100, AT4G33140, AT4G33145, AT4G33150,
AT4G33160, AT4G33180, AT4G33230, AT4G33290, AT4G33380, AT4G33490, AT4G33540, AT4G33625, AT4G33660, AT4G33700, AT4G33710, AT4G33760, AT4G33770, AT4G33780, AT4G33800, AT4G33820, AT4G33830, AT4G33840, AT4G33850, AT4G33870, AT4G33890, AT4G33900, AT4G33905, AT4G33910, AT4G33945,
AT4G33970, AT4G33980, AT4G33985, AT4G34170, AT4G34180, AT4G34220, AT4G34310, AT4G34360, AT4G34400, AT4G34420, AT4G34550, AT4G34588, AT4G34630, AT4G34780, AT4G34810, AT4G34950, AT4G35030, AT4G35080, AT4G35240, AT4G35295, AT4G35320, AT4G35380, AT4G35410, AT4G35500, AT4G35530,
AT4G35750, AT4G35820, AT4G35870, AT4G35880, AT4G35905, AT4G35910, AT4G36080, AT4G36090, AT4G36120, AT4G36140, AT4G36210, AT4G36390, AT4G36440, AT4G36515, AT4G36550, AT4G36580, AT4G36648, AT4G36700, AT4G36750, AT4G36840, AT4G36850, AT4G36860, AT4G36945, AT4G36970, AT4G36980,
AT4G37090, AT4G37095, AT4G37100, AT4G37110, AT4G37130, AT4G37175, AT4G37180, AT4G37190, AT4G37210, AT4G37220, AT4G37230, AT4G37235, AT4G37250, AT4G37440, AT4G37445, AT4G37480, AT4G37483, AT4G37550, AT4G37553, AT4G37560, AT4G37608, AT4G37620, AT4G37660, AT4G37830, AT4G37850,
AT4G37860, AT4G37880, AT4G37950, AT4G38030, AT4G38050, AT4G38060, AT4G38070, AT4G38200, AT4G38280, AT4G38340, AT4G38650, AT4G38690, AT4G38760, AT4G38860, AT4G38890, AT4G38900, AT4G38980, AT4G39020, AT4G39050, AT4G39110, AT4G39150, AT4G39170, AT4G39270, AT4G39280, AT4G39380,
AT4G39420, AT4G39470, AT4G39690, AT4G39780, AT4G39810, AT4G39830, AT4G39838, AT4G39880, AT4G39900, AT4G39955, AT4G39970, AT4G40045, AT4G40050, AT5G01090, AT5G01110, AT5G01170, AT5G01215, AT5G01225, AT5G01290, AT5G01300, AT5G01320, AT5G01365, AT5G01380, AT5G01390, AT5G01542,
AT5G01595, AT5G01610, AT5G01650, AT5G01670, AT5G01732, AT5G01740, AT5G01950, AT5G02025, AT5G02080, AT5G02140, AT5G02180, AT5G02220, AT5G02230, AT5G02370, AT5G02450, AT5G02460, AT5G02520, AT5G02530, AT5G02660, AT5G02700, AT5G02760, AT5G02830, AT5G02890, AT5G02910, AT5G02970,
AT5G02990, AT5G03030, AT5G03060, AT5G03100, AT5G03110, AT5G03120, AT5G03140, AT5G03250, AT5G03320, AT5G03330, AT5G03350, AT5G03400, AT5G03420, AT5G03435, AT5G03440, AT5G03450, AT5G03480, AT5G03545, AT5G03560, AT5G03640, AT5G03700, AT5G03750, AT5G03775, AT5G03870, AT5G03930,
AT5G03995, AT5G04000, AT5G04080, AT5G04120, AT5G04160, AT5G04235, AT5G04310, AT5G04380, AT5G04460, AT5G04480, AT5G04500, AT5G04520, AT5G04680, AT5G04690, AT5G04730, AT5G04920, AT5G04960, AT5G04980, AT5G05010, AT5G05050, AT5G05070, AT5G05100, AT5G05110, AT5G05130, AT5G05140,
AT5G05190, AT5G05310, AT5G05320, AT5G05360, AT5G05365, AT5G05370, AT5G05400, AT5G05510, AT5G05640, AT5G05670, AT5G05790, AT5G05840, AT5G06180, AT5G06265, AT5G06278, AT5G06330, AT5G06350, AT5G06360, AT5G06420, AT5G06440, AT5G06450, AT5G06470, AT5G06490, AT5G06540, AT5G06560,
AT5G06610, AT5G06670, AT5G06865, AT5G06890, AT5G06990, AT5G07170, AT5G07215, AT5G07225, AT5G07322, AT5G07572, AT5G07580, AT5G07620, AT5G07640, AT5G07675, AT5G07710, AT5G07730, AT5G07740, AT5G07760, AT5G07770, AT5G07850, AT5G07900, AT5G07940, AT5G07950, AT5G07970, AT5G08010,
AT5G08110, AT5G08220, AT5G08250, AT5G08270, AT5G08310, AT5G08391, AT5G08420, AT5G08430, AT5G08440, AT5G08460, AT5G08510, AT5G08520, AT5G08570, AT5G08580, AT5G08695, AT5G08720, AT5G08750, AT5G09225, AT5G09300, AT5G09310, AT5G09345, AT5G09443, AT5G09445, AT5G09570, AT5G09620,
AT5G09630, AT5G09800, AT5G09820, AT5G09840, AT5G09850, AT5G09876, AT5G09890, AT5G09910, AT5G09940, AT5G09960, AT5G10020, AT5G10120, AT5G10150, AT5G10160, AT5G10190, AT5G10310, AT5G10320, AT5G10455, AT5G10580, AT5G10630, AT5G10680, AT5G10700, AT5G10710, AT5G10740, AT5G10770,
AT5G10850, AT5G10960, AT5G10970, AT5G11020, AT5G11080, AT5G11090, AT5G11220, AT5G11225, AT5G11242, AT5G11250, AT5G11290, AT5G11350, AT5G11410, AT5G11425, AT5G11460, AT5G11480, AT5G11560, AT5G11600, AT5G11620, AT5G11660, AT5G11730, AT5G11880, AT5G11930, AT5G11940, AT5G11960,
AT5G11970, AT5G12000, AT5G12010, AT5G12060, AT5G12090, AT5G12100, AT5G12150, AT5G12220, AT5G12400, AT5G12450, AT5G12470, AT5G12850, AT5G12890, AT5G12920, AT5G12940, AT5G12950, AT5G12970, AT5G13030, AT5G13070, AT5G13090, AT5G13130, AT5G13140, AT5G13210, AT5G13310, AT5G13410,
AT5G13440, AT5G13475, AT5G13548, AT5G13610, AT5G13655, AT5G13660, AT5G13760, AT5G13770, AT5G13920, AT5G13940, AT5G13950, AT5G14020, AT5G14120, AT5G14130, AT5G14140, AT5G14280, AT5G14330, AT5G14370, AT5G14390, AT5G14430, AT5G14440, AT5G14450, AT5G14480, AT5G14530, AT5G14560,
AT5G14580, AT5G14590, AT5G14690, AT5G14700, AT5G14710, AT5G14770, AT5G14850, AT5G14880, AT5G14890, AT5G14970, AT5G15140, AT5G15175, AT5G15270, AT5G15320, AT5G15390, AT5G15400, AT5G15420, AT5G15480, AT5G15500, AT5G15570, AT5G15725, AT5G15790, AT5G15845, AT5G15940, AT5G15950,
AT5G15980, AT5G16010, AT5G16130, AT5G16200, AT5G16220, AT5G16230, AT5G16240, AT5G16300, AT5G16336, AT5G16420, AT5G16450, AT5G16470, AT5G16590, AT5G16610, AT5G16660, AT5G16680, AT5G16700, AT5G16740, AT5G16870, AT5G16890, AT5G16900, AT5G16960, AT5G17070, AT5G17073, AT5G17090,
AT5G17190, AT5G17270, AT5G17340, AT5G17410, AT5G17470, AT5G17510, AT5G17560, AT5G17570, AT5G17590, AT5G17600, AT5G17610, AT5G17725, AT5G17730, AT5G17740, AT5G17760, AT5G17780, AT5G17840, AT5G17900, AT5G17910, AT5G17980, AT5G18015, AT5G18130, AT5G18180, AT5G18200, AT5G18250,
AT5G18260, AT5G18310, AT5G18320, AT5G18330, AT5G18340, AT5G18400, AT5G18407, AT5G18450, AT5G18470, AT5G18490, AT5G18525, AT5G18550, AT5G18610, AT5G18630, AT5G18650, AT5G18730, AT5G18740, AT5G18750, AT5G18755, AT5G18780, AT5G18880, AT5G18910, AT5G18940, AT5G18950, AT5G19060,
AT5G19090, AT5G19095, AT5G19097, AT5G19120, AT5G19165, AT5G19250, AT5G19390, AT5G19420, AT5G19590, AT5G19700, AT5G19750, AT5G19840, AT5G19860, AT5G19950, AT5G20030, AT5G20050, AT5G20120, AT5G20160, AT5G20165, AT5G20180, AT5G20190, AT5G20220, AT5G20310, AT5G20400, AT5G20447,
AT5G20450, AT5G20640, AT5G20660, AT5G20670, AT5G20770, AT5G20790, AT5G20840, AT5G20870, AT5G20880, AT5G20885, AT5G20940, AT5G20970, AT5G21020, AT5G21060, AT5G21080, AT5G21090, AT5G21110, AT5G21130, AT5G21910, AT5G21940, AT5G22020, AT5G22070, AT5G22090, AT5G22100, AT5G22120,
AT5G22160, AT5G22315, AT5G22340, AT5G22390, AT5G22480, AT5G22550, AT5G22610, AT5G22730, AT5G22780, AT5G22794, AT5G22840, AT5G22860, AT5G22890, AT5G22930, AT5G23110, AT5G23212, AT5G23390, AT5G23430, AT5G23460, AT5G23510, AT5G23610, AT5G23650, AT5G23700, AT5G23710, AT5G23750,
AT5G23840, AT5G23850, AT5G23890, AT5G23900, AT5G23910, AT5G23920, AT5G24040, AT5G24060, AT5G24070, AT5G24080, AT5G24100, AT5G24180, AT5G24190, AT5G24200, AT5G24260, AT5G24390, AT5G24460, AT5G24557, AT5G24580, AT5G24600, AT5G24620, AT5G24650, AT5G24680, AT5G24710, AT5G24775,
AT5G24790, AT5G24810, AT5G24830, AT5G24840, AT5G24890, AT5G24915, AT5G24970, AT5G25000, AT5G25070, AT5G25102, AT5G25200, AT5G25210, AT5G25240, AT5G25270, AT5G25280, AT5G25290, AT5G25300, AT5G25305, AT5G25320, AT5G25340, AT5G25410, AT5G25430, AT5G25530, AT5G25580, AT5G25590,
AT5G25625, AT5G25750, AT5G25790, AT5G25820, AT5G25840, AT5G25850, AT5G25930, AT5G25990, AT5G26050, AT5G26220, AT5G26233, AT5G26250, AT5G26286, AT5G26290, AT5G26300, AT5G26330, AT5G26610, AT5G26690, AT5G26692, AT5G26710, AT5G26731, AT5G26749, AT5G26760, AT5G26800, AT5G26830,
AT5G26850, AT5G26990, AT5G27010, AT5G27020, AT5G27043, AT5G27095, AT5G27230, AT5G27238, AT5G27280, AT5G27345, AT5G27370, AT5G27395, AT5G27490, AT5G27705, AT5G27715, AT5G27730, AT5G27760, AT5G27770, AT5G27800, AT5G27810, AT5G27860, AT5G27905, AT5G27925, AT5G27930, AT5G27970,
AT5G27980, AT5G27990, AT5G28000, AT5G28010, AT5G28050, AT5G28053, AT5G28145, AT5G28150, AT5G28190, AT5G28200, AT5G28210, AT5G28220, AT5G28225, AT5G28237, AT5G28253, AT5G28280, AT5G28300, AT5G28310, AT5G28410, AT5G28464, AT5G28469, AT5G28495, AT5G28497, AT5G28523, AT5G28550,
AT5G28580, AT5G28641, AT5G28643, AT5G28662, AT5G28672, AT5G28698, AT5G28700, AT5G28710, AT5G28730, AT5G28765, AT5G28776, AT5G28820, AT5G28823, AT5G28830, AT5G28850, AT5G28886, AT5G28894, AT5G28900, AT5G28919, AT5G28920, AT5G28935, AT5G28937, AT5G28940, AT5G28996, AT5G29030,
AT5G29050, AT5G29613, AT5G30218, AT5G30269, AT5G30406, AT5G30420, AT5G30460, AT5G30490, AT5G30584, AT5G31536, AT5G31685, AT5G31702, AT5G31719, AT5G32450, AT5G32460, AT5G32470, AT5G32471, AT5G32596, AT5G32605, AT5G32825, AT5G32975, AT5G33175, AT5G33237, AT5G33240, AT5G33253,
AT5G33300, AT5G33315, AT5G33380, AT5G33382, AT5G33393, AT5G33398, AT5G33402, AT5G33410, AT5G33415, AT5G33420, AT5G33436, AT5G33624, AT5G33806, AT5G33990, AT5G34431, AT5G34749, AT5G34780, AT5G34833, AT5G34847, AT5G34851, AT5G34854, AT5G34861, AT5G34866, AT5G34867, AT5G34869,
AT5G34920, AT5G34930, AT5G35050, AT5G35110, AT5G35150, AT5G35180, AT5G35207, AT5G35240, AT5G35290, AT5G35370, AT5G35375, AT5G35413, AT5G35416, AT5G35430, AT5G35460, AT5G35470, AT5G35475, AT5G35480, AT5G35510, AT5G35535, AT5G35580, AT5G35603, AT5G35604, AT5G35607, AT5G35631,
AT5G35688, AT5G35695, AT5G35698, AT5G35710, AT5G35732, AT5G35738, AT5G35753, AT5G35777, AT5G35780, AT5G35798, AT5G35800, AT5G35802, AT5G35805, AT5G35810, AT5G35860, AT5G35890, AT5G35926, AT5G35932, AT5G35950, AT5G35960, AT5G35965, AT5G35995, AT5G36090, AT5G36160, AT5G36190,
AT5G36200, AT5G36210, AT5G36223, AT5G36226, AT5G36228, AT5G36230, AT5G36260, AT5G36290, AT5G36296, AT5G36300, AT5G36905, AT5G36930, AT5G36935, AT5G37000, AT5G37010, AT5G37030, AT5G37070, AT5G37080, AT5G37130, AT5G37145, AT5G37150, AT5G37210, AT5G37230, AT5G37270, AT5G37290,
AT5G37351, AT5G37360, AT5G37410, AT5G37420, AT5G37430, AT5G37442, AT5G37460, AT5G37470, AT5G37474, AT5G37530, AT5G37540, AT5G37570, AT5G37590, AT5G37650, AT5G37670, AT5G37710, AT5G37740, AT5G37760, AT5G37790, AT5G37860, AT5G37890, AT5G37900, AT5G37920, AT5G37930, AT5G37950,
AT5G37960, AT5G38000, AT5G38005, AT5G38035, AT5G38130, AT5G38180, AT5G38197, AT5G38200, AT5G38270, AT5G38275, AT5G38340, AT5G38380, AT5G38396, AT5G38460, AT5G38520, AT5G38580, AT5G38590, AT5G38650, AT5G38690, AT5G38710, AT5G38820, AT5G38870, AT5G38940, AT5G38990, AT5G39000,
AT5G39010, AT5G39020, AT5G39030, AT5G39090, AT5G39095, AT5G39240, AT5G39350, AT5G39430, AT5G39450, AT5G39470, AT5G39471, AT5G39473, AT5G39540, AT5G39580, AT5G39600, AT5G39630, AT5G39640, AT5G39730, AT5G39785, AT5G39790, AT5G39840, AT5G39850, AT5G39890, AT5G40040, AT5G40150,
AT5G40300, AT5G40310, AT5G40316, AT5G40410, AT5G40450, AT5G40460, AT5G40470, AT5G40570, AT5G40595, AT5G40630, AT5G40670, AT5G40690, AT5G40700, AT5G40710, AT5G40790, AT5G40810, AT5G40847, AT5G40860, AT5G40910, AT5G40920, AT5G41120, AT5G41140, AT5G41190, AT5G41270, AT5G41320,
AT5G41330, AT5G41380, AT5G41400, AT5G41401, AT5G41430, AT5G41460, AT5G41490, AT5G41494, AT5G41500, AT5G41510, AT5G41540, AT5G41560, AT5G41590, AT5G41614, AT5G41620, AT5G41630, AT5G41685, AT5G41730, AT5G41750, AT5G41755, AT5G41774, AT5G41800, AT5G41810, AT5G41840, AT5G41850,
AT5G41860, AT5G41900, AT5G41920, AT5G41960, AT5G42010, AT5G42053, AT5G42070, AT5G42140, AT5G42170, AT5G42223, AT5G42310, AT5G42360, AT5G42370, AT5G42410, AT5G42420, AT5G42445, AT5G42490, AT5G42560, AT5G42591, AT5G42610, AT5G42640, AT5G42645, AT5G42740, AT5G42760, AT5G42765,
AT5G42785, AT5G42825, AT5G42830, AT5G42840, AT5G42880, AT5G42930, AT5G42940, AT5G42960, AT5G43000, AT5G43030, AT5G43040, AT5G43120, AT5G43150, AT5G43175, AT5G43180, AT5G43211, AT5G43400, AT5G43450, AT5G43530, AT5G43535, AT5G43570, AT5G43670, AT5G43820, AT5G43822, AT5G43830,
AT5G43870, AT5G43910, AT5G43920, AT5G43950, AT5G44040, AT5G44050, AT5G44060, AT5G44065, AT5G44080, AT5G44150, AT5G44170, AT5G44286, AT5G44320, AT5G44330, AT5G44360, AT5G44375, AT5G44380, AT5G44400, AT5G44410, AT5G44417, AT5G44440, AT5G44470, AT5G44520, AT5G44540, AT5G44562,
AT5G44568, AT5G44570, AT5G44690, AT5G44705, AT5G44730, AT5G44820, AT5G44960, AT5G44970, AT5G44973, AT5G44980, AT5G45020, AT5G45030, AT5G45170, AT5G45210, AT5G45220, AT5G45240, AT5G45290, AT5G45310, AT5G45350, AT5G45440, AT5G45480, AT5G45510, AT5G45560, AT5G45580, AT5G45630,
AT5G45640, AT5G45650, AT5G45690, AT5G45715, AT5G45720, AT5G45740, AT5G46040, AT5G46105, AT5G46130, AT5G46170, AT5G46230, AT5G46260, AT5G46310, AT5G46390, AT5G46417, AT5G46460, AT5G46510, AT5G46530, AT5G46595, AT5G46600, AT5G46610, AT5G46660, AT5G46670, AT5G46680, AT5G46710,
AT5G46720, AT5G46730, AT5G46770, AT5G46871, AT5G46873, AT5G46874, AT5G46890, AT5G46900, AT5G46910, AT5G46915, AT5G46920, AT5G46990, AT5G47000, AT5G47030, AT5G47050, AT5G47130, AT5G47170, AT5G47210, AT5G47290, AT5G47400, AT5G47430, AT5G47435, AT5G47440, AT5G47455, AT5G47490,
AT5G47540, AT5G47570, AT5G47690, AT5G47730, AT5G47740, AT5G47900, AT5G47950, AT5G47980, AT5G48020, AT5G48050, AT5G48060, AT5G48110, AT5G48130, AT5G48270, AT5G48370, AT5G48420, AT5G48440, AT5G48490, AT5G48500, AT5G48510, AT5G48530, AT5G48550, AT5G48570, AT5G48610, AT5G48630,
AT5G48650, AT5G48690, AT5G48710, AT5G48740, AT5G48775, AT5G48800, AT5G48830, AT5G48860, AT5G48940, AT5G49120, AT5G49138, AT5G49140, AT5G49170, AT5G49210, AT5G49220, AT5G49280, AT5G49301, AT5G49390, AT5G49400, AT5G49410, AT5G49430, AT5G49440, AT5G49470, AT5G49500, AT5G49525,
AT5G49530, AT5G49640, AT5G49665, AT5G49690, AT5G49780, AT5G49790, AT5G49850, AT5G49860, AT5G49900, AT5G49960, AT5G49990, AT5G50050, AT5G50136, AT5G50170, AT5G50180, AT5G50220, AT5G50270, AT5G50340, AT5G50423, AT5G50450, AT5G50460, AT5G50780, AT5G50805, AT5G50915, AT5G50930,
AT5G50990, AT5G50995, AT5G51055, AT5G51110, AT5G51130, AT5G51150, AT5G51260, AT5G51270, AT5G51340, AT5G51380, AT5G51400, AT5G51420, AT5G51470, AT5G51490, AT5G51520, AT5G51530, AT5G51560, AT5G51570, AT5G51580, AT5G51670, AT5G51730, AT5G51770, AT5G51780, AT5G51812, AT5G51910,
AT5G51950, AT5G52050, AT5G52055, AT5G52160, AT5G52272, AT5G52410, AT5G52420, AT5G52450, AT5G52530, AT5G52580, AT5G52610, AT5G52660, AT5G52680, AT5G52690, AT5G52710, AT5G52760, AT5G52880, AT5G52882, AT5G52890, AT5G52950, AT5G52990, AT5G53045, AT5G53048, AT5G53090, AT5G53140,
AT5G53150, AT5G53205, AT5G53220, AT5G53240, AT5G53310, AT5G53360, AT5G53380, AT5G53420, AT5G53500, AT5G53540, AT5G53570, AT5G53592, AT5G53620, AT5G53680, AT5G53720, AT5G53740, AT5G53800, AT5G53880, AT5G53905, AT5G53910, AT5G53930, AT5G53940, AT5G54010, AT5G54030, AT5G54064,
AT5G54095, AT5G54130, AT5G54145, AT5G54148, AT5G54165, AT5G54200, AT5G54340, AT5G54375, AT5G54480, AT5G54520, AT5G54560, AT5G54569, AT5G54580, AT5G54620, AT5G54700, AT5G54720, AT5G54780, AT5G54790, AT5G54820, AT5G54830, AT5G54890, AT5G54910, AT5G54920, AT5G54930, AT5G54940,
AT5G54970, AT5G55060, AT5G55290, AT5G55400, AT5G55510, AT5G55520, AT5G55570, AT5G55690, AT5G55790, AT5G55840, AT5G55860, AT5G55870, AT5G55875, AT5G55880, AT5G55890, AT5G55893, AT5G55896, AT5G55960, AT5G55970, AT5G55980, AT5G56040, AT5G56060, AT5G56070, AT5G56120, AT5G56160,
AT5G56190, AT5G56200, AT5G56260, AT5G56325, AT5G56368, AT5G56390, AT5G56400, AT5G56440, AT5G56452, AT5G56460, AT5G56520, AT5G56560, AT5G56570, AT5G56690, AT5G56730, AT5G56747, AT5G56790, AT5G56800, AT5G56820, AT5G56830, AT5G56840, AT5G56850, AT5G56900, AT5G56920, AT5G56960,
AT5G56975, AT5G57035, AT5G57070, AT5G57100, AT5G57126, AT5G57150, AT5G57210, AT5G57230, AT5G57290, AT5G57310, AT5G57330, AT5G57340, AT5G57345, AT5G57400, AT5G57510, AT5G57535, AT5G57580, AT5G57610, AT5G57640, AT5G57710, AT5G57815, AT5G57830, AT5G57885, AT5G57890, AT5G57950,
AT5G57970, AT5G58005, AT5G58120, AT5G58160, AT5G58340, AT5G58412, AT5G58450, AT5G58660, AT5G58680, AT5G58750, AT5G58820, AT5G58880, AT5G58900, AT5G58980, AT5G59020, AT5G59050, AT5G59110, AT5G59130, AT5G59270, AT5G59360, AT5G59410, AT5G59450, AT5G59540, AT5G59610, AT5G59662,
AT5G59700, AT5G59732, AT5G59740, AT5G59790, AT5G59850, AT5G59930, AT5G59960, AT5G60050, AT5G60060, AT5G60080, AT5G60430, AT5G60460, AT5G60548, AT5G60560, AT5G60570, AT5G60580, AT5G60590, AT5G60610, AT5G60680, AT5G60700, AT5G60710, AT5G60720, AT5G60730, AT5G60750, AT5G60760,
AT5G61100, AT5G61110, AT5G61190, AT5G61200, AT5G61260, AT5G61330, AT5G61340, AT5G61360, AT5G61390, AT5G61445, AT5G61470, AT5G61510, AT5G61540, AT5G61550, AT5G61560, AT5G61570, AT5G61590, AT5G61620, AT5G61680, AT5G61820, AT5G61950, AT5G61970, AT5G62065, AT5G62080, AT5G62110,
AT5G62420, AT5G62510, AT5G62550, AT5G62560, AT5G62570, AT5G62580, AT5G62650, AT5G62730, AT5G62820, AT5G62830, AT5G62840, AT5G62900, AT5G62910, AT5G62970, AT5G63040, AT5G63060, AT5G63070, AT5G63130, AT5G63135, AT5G63150, AT5G63190, AT5G63195, AT5G63280, AT5G63340, AT5G63520,
AT5G63550, AT5G63630, AT5G63640, AT5G63690, AT5G63930, AT5G63940, AT5G63941, AT5G63990, AT5G64010, AT5G64120, AT5G64160, AT5G64220, AT5G64230, AT5G64420, AT5G64480, AT5G64501, AT5G64540, AT5G64550, AT5G64552, AT5G64572, AT5G64600, AT5G64680, AT5G64690, AT5G64710, AT5G64735,
AT5G64850, AT5G64880, AT5G65015, AT5G65100, AT5G65180, AT5G65207, AT5G65240, AT5G65274, AT5G65290, AT5G65340, AT5G65480, AT5G65490, AT5G65500, AT5G65560, AT5G65600, AT5G65660, AT5G65676, AT5G65750, AT5G65820, AT5G65860, AT5G65900, AT5G65910, AT5G65925, AT5G65960, AT5G66250,
AT5G66330, AT5G66440, AT5G66558, AT5G66720, AT5G66790, AT5G66810, AT5G66816, AT5G66817, AT5G66820, AT5G66890, AT5G66900, AT5G66940, AT5G66980, AT5G66985, AT5G67050, AT5G67140, AT5G67150, AT5G67200, AT5G67385, AT5G67390, AT5G67490, AT5G67540, AT5G67620, AT5G67630, AT5MAT,
ATA27, ATAF2, AtATG18a, ATATH8, ATB' DELTA, ATBET12, ATBETAFRUCT4, ATCAD4, ATCHR12, ATCHX7, ATCHX8, ATCRT1, ATCS, ATCSLB05, ATCTH, ATDOF4.2, ATE2F2, ATERDJ2A, ATERDJ3A, ATG13, ATG18B, ATG18C, ATG3, ATG8B, ATG8E,
ATG8G, ATG8H, ATGA2OX1, ATGSTF13, ATH9, ATHAL3B, ATHB13, ATHB54, ATHM2, ATHM3, ATI1, AtIPCS1, AtIPCS2, AtIPCS3, ATJ6, ATK4, ATKDSA2, ATL15, ATL2, ATL3, ATL5, ATL8, ATL9, ATM, ATM1
